Organism: Homo sapiens
Source: miEAA, miRWalk Organs mature

microRNAs (69):
- hsa-miR-200a-3p
- hsa-miR-125a-5p
- hsa-miR-758-3p
- hsa-miR-181b-5p
- hsa-miR-29a-3p
- hsa-miR-221-3p
- hsa-miR-30a-5p
- hsa-miR-29b-3p
- hsa-miR-185-5p
- hsa-miR-141-3p
- hsa-miR-429
- hsa-let-7c-3p
- hsa-miR-34a-5p
- hsa-miR-216a-5p
- hsa-miR-203a-3p
- hsa-miR-320a-3p
- hsa-miR-155-5p
- hsa-miR-10b-5p
- hsa-miR-125b-5p
- hsa-miR-513a-5p
- hsa-miR-107
- hsa-miR-33a-5p
- hsa-miR-145-5p
- hsa-miR-140-5p
- hsa-miR-223-3p
- hsa-let-7c-5p
- hsa-miR-26a-5p
- hsa-miR-15a-5p
- hsa-miR-181c-5p
- hsa-miR-103a-3p
- hsa-miR-1-3p
- hsa-miR-218-5p
- hsa-miR-124-3p
- hsa-miR-183-5p
- hsa-miR-101-3p
- hsa-miR-217-5p
- hsa-miR-199a-5p
- hsa-miR-196a-5p
- hsa-miR-296-5p
- hsa-miR-483-3p
- hsa-miR-374a-5p
- hsa-miR-152-3p
- hsa-let-7b-5p
- hsa-miR-122-5p
- hsa-miR-193b-3p
- hsa-miR-191-5p
- hsa-miR-199a-3p
- hsa-miR-200b-3p
- hsa-miR-21-5p
- hsa-miR-195-5p
- hsa-miR-182-5p
- hsa-miR-222-3p
- hsa-miR-212-3p
- hsa-miR-194-5p
- hsa-miR-181a-5p
- hsa-miR-186-5p
- hsa-miR-224-5p
- hsa-miR-143-3p
- hsa-miR-200c-3p
- hsa-miR-631
- hsa-miR-18a-5p
- hsa-miR-422a
- hsa-miR-22-3p
- hsa-miR-96-5p
- hsa-miR-181d-5p
- hsa-miR-499b-5p
- hsa-miR-375-3p
- hsa-miR-499a-5p
- hsa-miR-26b-5p

microRNA set: Liver
